Organism: Homo sapiens
Source: Enrichr library ChEA 2022
Set type: target genes near binding peaks of a transcription factor in ChIP experiments
Resource: https://maayanlab.cloud/chea3/

Genes (119):
- ACSS1 (acyl-CoA synthetase short chain family member 1)
- AGPAT3 (1-acylglycerol-3-phosphate O-acyltransferase 3)
- ANKRD46 (ankyrin repeat domain 46)
- ARHGAP29 (Rho GTPase activating protein 29)
- ARHGEF9 (Cdc42 guanine nucleotide exchange factor 9)
- ASNS (asparagine synthetase (glutamine-hydrolyzing))
- ASNSD1 (asparagine synthetase domain containing 1)
- ATF7IP (activating transcription factor 7 interacting protein)
- ATP11C (ATPase phospholipid transporting 11C (ATP11C blood group))
- BATF3 (basic leucine zipper ATF-like transcription factor 3)
- BCOR (BCL6 corepressor)
- BPI (bactericidal permeability increasing protein)
- BRD9 (bromodomain containing 9)
- CD6 (CD6 molecule)
- CDHR3 (cadherin related family member 3)
- CEP192 (centrosomal protein 192)
- CHRNA4 (cholinergic receptor nicotinic alpha 4 subunit)
- CLCN3 (Cl-/H+ antiporter 3)
- CLDN10 (claudin 10)
- CLDN4 (claudin 4)
- COL16A1 (collagen type XVI alpha 1 chain)
- COL20A1 (collagen type XX alpha 1 chain)
- CSTA (cystatin A)
- CXCR3 (C-X-C motif chemokine receptor 3)
- CYP2R1 (cytochrome P450 family 2 subfamily R member 1)
- CYP51A1 (cytochrome P450 family 51 subfamily A member 1)
- DEK (DEK proto-oncogene)
- DGKD (diacylglycerol kinase delta)
- DNM2 (dynamin 2)
- DOK7 (docking protein 7)
- EFNA3 (ephrin A3)
- EIF3B (eukaryotic translation initiation factor 3 subunit B)
- ERGIC1 (endoplasmic reticulum-golgi intermediate compartment 1)
- ESYT2 (extended synaptotagmin 2)
- F13A1 (coagulation factor XIII A chain)
- FBXL6 (F-box and leucine rich repeat protein 6)
- FLT1 (fms related receptor tyrosine kinase 1)
- FSCN1 (fascin actin-bundling protein 1)
- GP1BA (glycoprotein Ib platelet subunit alpha)
- GSX2 (GS homeobox 2)
- GUK1 (guanylate kinase 1)
- HES1 (hes family bHLH transcription factor 1)
- HHIP (hedgehog interacting protein)
- HPN (hepsin)
- IGFBP7 (insulin like growth factor binding protein 7)
- IL11RA (interleukin 11 receptor subunit alpha)
- IQGAP2 (IQ motif containing GTPase activating protein 2)
- JADE3 (jade family PHD finger 3)
- KLK2 (kallikrein related peptidase 2)
- KNDC1 (kinase non-catalytic C-lobe domain containing 1)
- KRT1 (keratin 1)
- LARP1B (La ribonucleoprotein 1B)
- LGMN (legumain)
- LPCAT3 (lysophosphatidylcholine acyltransferase 3)
- LRRC23 (leucine rich repeat containing 23)
- MAGEF1 (MAGE family member F1)
- MCF2L (MCF.2 cell line derived transforming sequence like)
- MID1 (midline 1)
- MS4A5 (membrane spanning 4-domains A5)
- MTIF3 (mitochondrial translational initiation factor 3)
- MUCL3 (mucin like 3)
- MYO7B (myosin VIIB)
- NEUROG2 (neurogenin 2)
- NOX1 (NADPH oxidase 1)
- NUDT7 (nudix hydrolase 7)
- OCRL (OCRL inositol polyphosphate-5-phosphatase)
- OTUD7B (OTU deubiquitinase 7B)
- PABPC4L (poly(A) binding protein cytoplasmic 4 like)
- PARVG (parvin gamma)
- PLAC8 (placenta associated 8)
- PLEC (plectin)
- PMM2 (phosphomannomutase 2)
- PPFIBP2 (PPFIB scaffold protein 2)
- PTBP1 (polypyrimidine tract binding protein 1)
- PTK2 (protein tyrosine kinase 2)
- RAB35 (RAB35, member RAS oncogene family)
- RAB3GAP1 (RAB3 GTPase activating protein catalytic subunit 1)
- RAB43 (RAB43, member RAS oncogene family)
- RAMP3 (receptor activity modifying protein 3)
- RASGRF1 (Ras protein specific guanine nucleotide releasing factor 1)
- RASSF5 (Ras association domain family member 5)
- RBSN (rabenosyn, RAB effector)
- RESF1 (retroelement silencing factor 1)
- RHCG (Rh family C glycoprotein)
- RUNX1 (RUNX family transcription factor 1)
- SH3BGRL2 (SH3 domain binding glutamate rich protein like 2)
- SH3BP4 (SH3 domain binding protein 4)
- SIN3B (SIN3 transcription regulator family member B)
- SLC25A37 (solute carrier family 25 member 37)
- SLC27A3 (solute carrier family 27 member 3)
- SLC37A3 (solute carrier family 37 member 3)
- SLC47A1 (solute carrier family 47 member 1)
- SNTB2 (syntrophin beta 2)
- SORBS1 (sorbin and SH3 domain containing 1)
- SPG7 (SPG7 matrix AAA peptidase subunit, paraplegin)
- SPIC (Spi-C transcription factor)
- SSBP3 (single stranded DNA binding protein 3)
- STEAP3 (STEAP3 metalloreductase)
- TAB3 (TGF-beta activated kinase 1 (MAP3K7) binding protein 3)
- TADA2B (transcriptional adaptor 2B)
- TCEA2 (transcription elongation factor A2)
- TGFBR3 (transforming growth factor beta receptor 3)
- THOC1 (THO complex subunit 1)
- THRSP (thyroid hormone responsive)
- TMEM205 (transmembrane protein 205)
- TNRC18 (trinucleotide repeat containing 18)
- TSPAN18 (tetraspanin 18)
- TSPAN8 (tetraspanin 8)
- TWF2 (twinfilin actin binding protein 2)
- UROC1 (urocanate hydratase 1)
- UTRN (utrophin)
- UVSSA (UV stimulated scaffold protein A)
- WNK2 (WNK lysine deficient protein kinase 2)
- ZIC2 (Zic family zinc finger 2)
- ZIM2 (zinc finger imprinted 2)
- ZNF444 (zinc finger protein 444)
- ZNF627 (zinc finger protein 627)
- ZNF821 (zinc finger protein 821)
- ZXDA (zinc finger X-linked duplicated A)

Gene set: RUNX2 22187159 ChIP-Seq C42B Human ProstateCancer
Study: PMID:22187159
